Organism: Homo sapiens
Source: Harmonizome dataset ChEA Transcription Factor Targets
Set type: transcription factor
Association: target gene-transcription factor associations from low-throughput or high-throughput transcription factor functional studies
Measurement: association by data aggregation

Genes (1475):
PLEKHA7, TSHZ3, EPHA4, AKNAD1, GPR157, BCO1, FSTL4, PPARGC1B, NR4A3, ATP6V1H, OTOL1, PPARD, CYRIB, FAM181B, JCAD, CTSL3P, VAV3, SAMD12, P2RY2, GSTM5P1, SLC9A1, TBC1D5, OR4D9, ELF3, VANGL1,
ABCA12, PARD3, RARRES1, PXN, EFHD1, NFATC2, PVT1, LRP1B, FAM20C, VGLL4, RNLS, CADPS2, GNA14, EDN1, RGS7, PIEZO2, TOB1, SLC25A36, HSPB1, CCSER2, TMEM38B, RGS6, FSIP1, GNG7, CD9,
RAB10, SUCO, PDE8B, ELF1, DIP2B, ANXA9, QKI, RIPK2, AOPEP, UBE2G2, TMOD3, RUNX1, JAG1, NTRK3, ICOSLG, HMCN1, RELL1, DAGLA, ADRA2C, CXCL12, ZNF608, KCNAB1, FOXN2, GNA12, EGFEM1P,
HOMER1, DHX40, KLHL25, GSK3B, PPP1R1C, ROBO1, PRSS23, NDUFAF6, SATB1, THSD4, CMAHP, PDZK1, EMCN, SLC38A4, PLA2G4A, ITPR1, RAD23B, ADGRV1, USP3, IKZF2, RASSF3, SLC9A4, CELSR2, PIP4K2A, ANG,
IQSEC1, INPP5A, GJA5, ANO1, STON2, SACK1A, RBMS3, FIGN, PPM1L, FHIT, NAIF1, GPD2, HIPK2, PLCB4, LINC01550, EHF, WWC1, CRYBG3, VASH1, ZHX2, SFMBT2, TTLL11, SERINC5, CYP1B1-AS1, TTC7A,
OSBPL10, XYLT1, FBXO31, TTC32, LY6E-DT, SYTL2, ACBD6, ALK, DLGAP1, ETNK2, CTNNBL1, FHIP1A, GRB10, MGST1, CALM1, TSEN15, PLEKHA6, PUM2, ITPK1, ATP1B1, ZDHHC20, SIL1, TXNRD1, CLMB, LIMCH1,
TRIM27, LINC01588, HES1, TSNARE1, INSIG1, SLCO4C1, NFIL3, EXOSC6, RNF19A, PPARG, TLE4, KALRN, CPEB1, EVX1, ZNF184, TACR1, CHSY1, PHLDA1, SYNDIG1, C1GALT1, RAB3GAP2, XBP1, RERG, TP73, ABCA8,
MPPED2, OXR1, SEMA3E, CXXC5, RUNX2, PKP1, LRATD1, PLEKHG1, DTWD2, USP12, ZBTB38, SLC45A4, KCNIP1, GALNTL5, MGAT4A, EFNA1, CLVS1, TAMM41, KLHDC4, LINC01465, LEO1, TES, MBNL1, RETREG1, PPM1H,
OSBPL8, SYN3, DEPTOR, LINC00051, SPOCK1, UST, ID1, STAG3L4, SNAI1, BCL2L1, DSTN, CAST, ARRB1, ST3GAL1, UBE2V1, TAF1B, CEP57L1, HCCAT5, MGP, HS6ST1, RPA3, HGD, FOXA1, AGR2, TMCC3,
AGR3, SLC9A8, RIN2, GATA3, CUEDC1, VMP1, SYPL1, BCL7C, TFPI, RASEF, PSD3, KCNK2, ZMIZ1, NBEA, ANKRD11, CNKSR3, SDC4, MAL, MYB, CBLB, ARL5B, SHB, FRMD4A, EHD4, ABHD17C,
SP3, CITED2, SPRY4, EEIG1, COPS8, PARN, TOP1, GSE1, SLC30A5, SETBP1, SLITRK6, SEMA3D, MYO5C, NMUR2, NXPH2, EVL, HULC, GALNT10, CYB561, PITPNM2, ATP11B, HILPDA, VTCN1, PIEZO1, CSMD3,
TMPRSS4, ACTBL2, TP63, GLCCI1, UBL3, PTPN3, NR3C1, NMD3, GABRP, IRS1, NEAT1, BHLHE40, DSCAM, CHST11, SEMA3C, TNIK, SPSB1, ZC3H15, BAALC, HIVEP3, BOD1, MRTFB, TPD52L1, ZNF536, CEP112,
DUSP10, HMGN4, DSP, PRDM1, PRL, MPDZ, TM4SF18, TSC22D2, SPTBN2, HJV, COL5A2, MET, RAI14, AKAP1, LDLRAD3, SLC7A8, NOS1AP, GUCA1A, AP4E1, OR7E156P, RUNX1T1, REEP3, RAPH1, MPHOSPH6, NUCB2,
LDLRAD4, TJP1, RTN4, GNS, SLC7A5, HS1BP3, MCTP2, MTSS1, CLTC, YPEL2, DOCK2, CD109, PDE8A, GABPB1, BUB3, IGSF3, KLF6, ZNF609, PTK2, ANK3, MIOS, PERP, ENO1, PIK3R1, NR6A1,
DENND3, ULK1, RGS22, WWP1, VAV2, ZFHX3, TMEM94, SLC38A2, KCNG1, JAK1, TPCN1, MAN1A1, FLT1, RRP15, FAM110B, LINC00593, SLC44A1, STARD13, MYO1B, RAPGEF4, ADGRB3, LYN, SLC9A2, PTDSS1, LINC00052,
TMEM245, PLCB1, FLJ42393, PAWR, GAPVD1, SULT2B1, RIMS2, RMST, KRT8, PLD1, MECOM, CLDN4, DNAH5, KIF5C, EFEMP1, IQGAP1, BASP1, FOXK1, HCRTR2, TMC1, OVOL2, MERTK, LRBA, IGSF5, LOC285593,
SERP2, BMP5, LINC02914, ARMC2, PHACTR3, USP7, PRIM2, ALCAM, LFNG, MYLK, MEX3B, LAMC1, LRP12, BCL6, ATOSA, AP2S1, KLF3, RAD51B, FRAS1, SPMIP3, ZNF213, COL5A1, LIF, HEY1, ITGA6,
TFAP2C, BDH1, ARSG, AMIGO2, SV2B, POR, PHLPP2, ABAT, MMP16, ANKRD28, AMOTL2, MAML2, SLC1A2, EFNB2, CACNG4, MON2, MED12L, PDP1, SLCO3A1, PDGFA, SPATA13, BFSP2, C9orf50, GATA5, LOXL1,
TRAK1, ATIC, GRHL1, SPTBN1, PIK3CB, SRSF1, LINC00173, PRDM16, GLDN, STX3, FOXG1, MYO10, RYBP, TP53INP1, TIPE3, SH3BP5, CIBAR1, MIPEP, QSOX1, TMCC1, ESRRG, ZNF281, KCNK1, MIR646HG, TGFBR2,
TPM1, DOP1B, SPNS2, GBE1, TBC1D8, INPP4B, ACOXL, NUDT12, MAGI3, DNAJC5B, MYC, ODC1, NSG2, LRFN5, SPAG17, CAND1, CREB3L2, MAP2, TSPAN5, CALML3, MRC2, CAMK1D, ARID5B, GNAL, SDC1,
TBC1D9, GASK1B, TNS3, PTPN12, SOCS2, EXOC4, SNX31, BAMBI, ERCC4, TMSB10, SLC6A6, TMEM64, NUDCD1, PIK3C2G, KCNJ3, TUFT1, FLVCR2, RAPGEF5, HM13, ZDHHC7, LMBR1, LURAP1L, IQGAP2, ISOC1, ME3,
EPB41L4B, MYO1E, NGF, LYPLAL1, SDC2, DHCR7, PNKD, ERMP1, ANKH, SLC7A2, RAPGEF2, RNASE12, KLHL38, LIPH, LYZL2, NRSN1, PHF14, EDN3, SULF1, SLC39A6, SOWAHC, BRINP3, STAT4, PLK2, KRT18,
ABLIM1, ATXN1, WDR70, EHMT1, CD93, PITPNC1, LTBP1, SI, PLXDC2, DAD1, HS3ST3A1, XPR1, RXRA, SPAG16, EPHA3, CPNE4, SIPA1L2, SMAD7, TPBG, ACTL7B, TERC, ST8SIA6, OR1F1, CSRP1, HECW2,
ANKRD34C, SLC11A2, ARHGEF26, DAB2, DGLUCY, NDRG1, LSM3, PDE6A, SLC22A15, TENT5C, NBPF4, CARD11, CDV3, AREG, RAB9BP1, GALM, TANC2, SRGAP1, CALML5, MAL2, ATP8A2, AGAP1, SCARB1, SCG2, PRKCE,
P2RY1, RFTN1, BCL9L, TMEM126B, TFAP4, COBLL1, UNK, RGS18, ANKRD50, MREG, CPA6, ODF1, NSMCE2, ZNF462, FSTL5, TBCD, AHCYL2, FUT8, QTGAL, NCMAP, EEFSEC, SLC40A1, TEX26, OSBPL9, SACK1B,
NPAS2, NIBAN1, DISC1, FAM174B, SPATA31B1P, OSGIN2, PPP1R13B, TET2, SBF2, TSPYL5, PRLR, NR5A2, INSIG2, TPCN2, CADM1, AGBL1, DMRT2, SPIN1, ESR1, PLPP1, FRMD6, LRP11, ADGRL2, NTRK2, SLC22A23,
KAT2B, FNDC3B, MTA3, MPP7, MARCKS, CYRIA, CCDC88C, CBFA2T3, ZNF706, PIK3C2B, ABCC5, NKPD1, LIPC, MAP3K13, PALLD, CHCHD3, ACSL3, METTL4, PKD1L2, ZSWIM6, RPRM, LRATD2, RAD54B, ATP1A1-AS1, NCOA7,
ADAMTS19, ADARB2, FRS2, ROPN1L, SIAH2, SIDT1, CDH17, PLOD2, CDH12, MED13L, ICA1, PKIB, VAC14, CLEC16A, MTDH, TPD52, CMIP, PRRC2B, DTD1, CDC42EP3, HOXB1, WDR72, MACROD2, FN1, NPSR1,
DTNA, SLC1A4, LRIG1, IRX2-DT, NAALADL2, RMI2, NEUROD1, KCNMB2, GNAQ, PCDH10, UMODL1, LRIG3, PLPP3, SPOPL, GALNTL6, HDGFL1, AP1B1, TRIQK, RBMS1, LOC145837, GABBR2, DOCK4, NUFIP1, SNRPE, ASAP2,
PTPRN2, SEMA4B, NFASC, ACP3, BMPER, MAPK6, DIRAS2, ZBBX, COL26A1, CRNN, DTWD1, CCDC6, ZNRF2, EPM2A, PDHA2, ZBTB10, ETS2, PRKCH, MLLT3, NCAM2, ARL4C, HPSE2, SCNN1B, KCTD3, LUZP2,
ZNF831, IL22, ANXA4, CACNA1D, TRPM7, ADAMTS17, YWHAZ, CPT1A, ADRB1, CP, DAPK2, MACF1, HMG20A, SYK, SMAD3, CMTM8, PCGEM1, S100A11, CDH6, MITF, SUCLG2, RNF144A, UBR5, SPTSSB, RTKN2,
PTPRQ, ENPP2, EVA1A, TCF7L1, CFAP418, BPTF, KLF4, GRIK2, S100A10, CAMTA1, SOX6, IGF1R, PPP1R12B, SUCNR1, FOS, NRCAM, WWOX, GALNT7, GLG1, TBL1XR1, ENTREP2, DCLK1, RAB4A, MYCNOS, KIF5B,
CXCR4, ASAP1, SLCO2A1, DUSP6, UGCG, SLC45A1, KCNC2, ATL2, CACNA2D3, DNAJB6, CDH1, HK1, CXADR, SRGAP3, SLC4A7, EPHA6, LPP, LINC00324, PTBP2, XXYLT1, SCHIP1, KLF10, ZBTB7C, PDE4D, MYEOV,
LRRC4C, FBXO32, ACSBG1, NPAS3, LAPTM4A, NFE2L3, MAPKAP1, MCF2L2, CCDC83, TFAP2A, KLF5, TLE3, AHR, JMY, NCEH1, PTH2R, DENND1B, DEPDC1B, IRF2BPL, ATP23, PRR15, ANO6, CDKAL1, THADA, DMXL2,
NBN, ESRP1, PPP2CA, DYRK2, PLEKHG6, FRY, PPP1CB, TANC1, SPPL2A, PLXNA4, ENC1, ANXA2, ENOX1, TRPC7, MAB21L3, CCND1, IGFBP3, MYO5A, MFSD6, ZEB1, AKAP13, PROSER2, CTDSPL, USP6NL, SEMA4D,
PCSK6, FBXO33, TSPAN15, ADGRG6, ARHGAP17, CLMN, PTPRG, GPR139, LINC02913, CTTNBP2, WDR75, HAS2, ABHD2, LRCH1, POM121L2, ST7L, RBPMS, NCALD, FLNB, ELOVL5, KCNH8, ADK, PARD3B, SEC61B, BZW2,
LOC100130987, PUS10, PRICKLE1, TBPL2, THSD7B, SVIL, AKAP6, CD180, GREB1L, DAPL1, BTN3A2, MSX2, CCDC148, BTG1, DIO3OS, GSN, BTD, ACSS1, PGRMC2, KYNU, ACVR2A, EIF3H, ATRNL1, DNAJC1, B4GALNT2,
FREM2, POM121L12, EXOC6B, SOX4, LINC00323, CDH4, ZNRF1, SMURF2, C14orf132, EPB41L5, TAFA5, TTC39C, LCORL, MAF, FSCB, SPIRE2, ZNF767P, KIAA1217, GSDMC, EYA2, RAP2B, SMYD3, ARHGEF28, RHOB, OTUD7B,
RAP1GAP2, NFIB, CEP350, GPATCH2, MGMT, STT3B, ID2, LLGL2, ARHGAP24, KRR1, MAFB, NTN4, SGK1, RND3, LIMA1, TNFRSF11B, EMP2, CRISPLD2, ECI2, TLR5, NECAB1, TMX4, AFAP1, FAM178B, HYDIN,
WDR89, LINC00589, SOX9, MEGF9, EGLN3, MIPOL1, SLC25A21, ARHGAP5, TRIM7, CHST12, ZC3H13, MAD1L1, DAAM1, IL6, MAP3K1, REXO1L2P, UBE2H, TRAF3IP2, CIBAR2, NAV2, USP25, MAST4, UACA, KRT7, PPL,
CAPG, KSR2, PLEC, ELOVL2, BMPR1B, ARHGEF10L, SH3BP4, STIM2, BTBD9, GARNL3, CD96, SLC4A3, ITGB2, CA12, KCNV1, FBP1, LINC01553, SNTB1, SLC7A13, SH3PXD2B, PRSS58, SLITRK1, MME, PGR, SYNE1,
CCSER1, SSBP2, SH3RF2, TGM2, VPS37C, CEBPB, PKP4, SHH, TOP6BL, GRAMD2B, PTGFRN, TRAPPC9, ENPP1, CITED4, PTPRC, TMEM184A, HNMT, COBL, LITAF, ESD, MTUS1, SLC25A51P1, OTX2, CTNND2, SMARCA2,
CDK6, TIAM1, CCDC85C, KL, UBE2I, NFIA, CSNK1A1, LINC02915, NYAP2, VEZF1, TEAD1, FGF12, TMEM74, CETN3, MB21D2, OPRM1, FZD7, RGS1, MAP3K3, KCNH7, DIRC3, POU5F1B, SLC24A3, HNRNPA3, UBC,
NABP1, SCMH1, GADD45G, STRA6, H4C8, PRR15L, RAD21, GPD1L, TWIST2, PPP3CA, NHLH2, STC2, ATP2C2, KATNAL1, DNM3, GRHL2, PLCXD2, CHN2, PLEKHF2, WIPI1, C8orf34, PFKFB3, ERGIC1, TMEM26, ST3GAL5,
PITRM1, DIPK2A, PXDN, SPIDR, RGS9, CYP26B1, ASB7, SEMA3A, SCIN, GPR37L1, SOX2, NCKAP5, FGF10, SLC25A25, GEM, CDYL2, TPK1, APBB2, RHPN2, OSR2, EXT1, RALGAPA2, TGIF1, LINC00244, CD47,
SMARCD2, KLC1, ERBB4, KITLG, FOXL1, METRNL, SYBU, ADCY5, DIP2C, KLF14, CNGB3, ARNT, AFF1, CFTR, BRINP2, ZNF704, NOVA1, RNF43, PODXL, C1orf21, OSR1, SOX13, ABTB2, VXN, CUX1,
GFRA1, CLSTN2, RNF126P1, PTGIS, TANK, AXIN2, SUSD6, ZMYND11, KRT80, EYS, ADGRL4, C1D, TMED10, GJA3, FOXP1, CMSS1, SCP2D1, NT5DC3, SKOR1, RFC3, ID4, SH3BGR, THBS1, GULP1, OR6S1,
SPATS2L, TMPRSS3, JARID2, CNBD1, NIPAL2, CPLX2, ERN1, CPEB4, HSBP1, KIF16B, DYSF, EEPD1, CEMIP, LINC00111, PBX1, DUSP5, AHNAK, C2CD3, ARL4A, CDYL, MTIF3, SLC39A11, PAK2, HIF1A, GRIP1,
AMOTL1, DTNB, GRM4, IER5, DCN, NR4A2, EMP1, EIF3E, RPS29, PSMG1, NCOR2, WSB1, NR2F2, ITGB6, CAPN13, PAQR5, ADGRF1, CPQ, GLIS3, LINC00313, LMNTD1, CCDC12, SDK1, MYOF, NOCT,
ZNF804A, BANK1, COL22A1, TRIO, CDH18, IL1R1, KAT6B, AZIN1, STK39, PAK4, ESYT2, DNMBP, RAB11FIP4, PTPN1, RAP1B, ASB13, TNRC6A, NSMCE1, ACP6, SLC30A8, SCAND3, PELI1, TMEM65, OSGIN1, SMPD3,
RGS3, DDC, LOC152225, PRPF18, CAMK2G, KIZ, VDAC1, TBX3, GTF2IRD1, DKK1, STK3, TSC22D1, EMC2, ARAP2, TMPO, ZNF507, CORO2A, SEMA6A, WIPF1, SLC25A24, FGFR2, PRKCA, VPS13B, ACKR3, KCNMA1,
RORA, THRB, NRP1, VTI1A, RHOBTB3, DAP, MLPH, FBRSL1, AUTS2, SHANK2, IRF2BP2, BICDL1, PKP2, MEIS1, RAG2, ZFP36L2, PAM, CDH26, GREB1, PTPRF, MLXIP, CAPN5, STPG2, SYT10, ALDOA,
LYPD6, SLC2A10, SUGT1P1, MALAT1, VAT1L, NVL, USP10, HAS2-AS1, NIBAN2, ZNF703, ABCC3, SYCP2, NRIP1, LHFPL2, SLC27A2, TNP1, CHLSN, EEIG2, ERRFI1, ITCH, SNTB2, SYNE2, STAG1, S1PR3, OCLN,
TGFB2, SSTR1, ADAMTSL3, PLEKHA5, PFN2, TMTC2, VIT, TM4SF1, CEMIP2, TRIB1, HOMER2, DAPK1, DLG5, MAX, CHD7, IL6ST, FBXW11, C1orf105, ARID2, TRPS1, ZNF710, LMX1B, SERTAD2, RDH10, INPP4A,
SALL4, ARHGAP26, ATXN7L1, UBE2E2, SPRED2, JADE1, SYT1, PAPSS2, ELL2, FRMD4B, SPTSSA, RHCG, PACS1, PRDM9, IQCJ, CPPED1, ATP6V1G1, CHD1, ELAPOR1, HMGA2, FAM43A, SETDB1, BCL9, SNX29, LOC553137,
LYZL1, MDM4, RRM2B, CCN5, TAFA2, DLC1, LYPD6B, NACA4P, TLE1, MGLL, TMEM196, ZFAT, ZHX3, B3GNT2, N4BP3, NT5C2, ST8SIA4, IPPK, NEBL, ECE1, TRAM2, DRD1, SEC16B, CD55, ZNF804B,
CALM2, FAM241A, ATP9A, CRIM1, SLC1A5, MBTPS1, FOSL2, MSI2, SRPK2, RAPGEF1, P2RY6, TANGO6, SLC38A1, GLI3, CCDC80, ACTN1, RAB3IP, ONECUT1, NHSL1, MAML3, PKIA, GCNT1, HIVEP2, TPRG1, SGCG,
MIR1915HG, ACTN4, ABLIM3, COL18A1, HEG1, ARHGAP10, CHCHD6, IFNG, ATP8B4, SLC4A10, NF2, CALCOCO1, BMERB1, SORCS1, GPR158, ASPH, TSPAN2, H2BC13, BCHE, CHD2, EFNA5, PTPRK, BNC1, CALCR, NEDD9,
SGMS1, SH2D4B, CHD6, ANKRD55, SLC16A7, SPATA17, SHROOM3, TENM4, MLIP, ADAM12, KTN1-AS1, UTRN, AFF3, WNK2, PTPRJ, PABPC1, ABCA1, THEM4, FOXJ3, ANKRD46, ANKS1B, RREB1, DKK2, MIDEAS, MAMDC2

Gene list: ZNF217
zinc finger protein 217.  (NCBI Entrez Gene Database, 7764)
Link: http://www.ncbi.nlm.nih.gov/gene/7764
